# positive regulation of intracellular protein transport (GO:0090316)

Organism: Caenorhabditis elegans
Source: WormEnrichr library GO Biological Process GeneRIF Predicted zscore
Set type: genes predicted for the term from their co-expression with genes already linked to it

Genes (200):
aat-5, abts-3, ace-2, acy-3, adah-1, aex-3, ampd-1, atgp-1, atln-2, bam-2, bar-1, C14A4.12, C26D10.6, C34F6.10, C44H9.5, cab-1, camt-1, catp-7, cca-1, cccp-1, cdka-1, ceh-18, cest-26, ckr-2, clip-1,
clp-4, cpna-1, cpna-5, crim-1, daf-5, dgk-1, dgk-5, DH11.5, dlk-1, dmsr-1, dmsr-8, dnbp-1, dop-2, dop-5, dyn-1, egl-10, egl-15, egl-19, egl-2, egl-44, egl-8, exc-5, exc-7, F10E7.9, F13D2.1,
F21D12.3, F28C1.3, F28E10.1, F32B5.7, F46G10.2, F54D1.6, F54G2.1, fbxl-1, frm-3, gap-1, gar-2, gbb-1, gbb-2, gcy-28, gei-1, gem-1, gid-2, glt-4, gpa-7, gpcp-1, grk-2, H10E21.5, hda-4, hif-1, hir-1,
hlh-11, ida-1, ilcr-1, inx-1, ipla-7, ist-1, itx-1, jnk-1, jph-1, K03A11.5, K05F1.6, kcc-2, kin-1, kin-2, kin-29, klc-2, klp-4, lec-3, lev-10, lfi-1, lgc-39, lgc-50, lim-9, lin-14, lin-18,
lin-2, madf-9, marc-5, mca-2, mca-3, mec-1, mef-2, mfsd-6, mgl-2, mig-39, mlk-1, mpz-1, mrp-1, nca-2, ncr-1, ncs-2, ncx-2, ncx-4, nep-11, nep-2, nep-21, nep-26, nfki-1, nhr-88, nhx-4,
nlp-14, npr-28, nrx-1, olrn-1, pde-1, pde-4, pde-6, pdfr-1, pef-1, pept-3, pes-7, pitp-1, plc-1, ptl-1, qui-1, rbf-1, rgs-6, rhgf-1, rig-6, rimb-1, rpy-1, rskn-2, saeg-1, seb-3, shl-1,
sipa-1, slo-1, slo-2, sma-9, soc-2, spv-1, T01E8.1, T12A7.2, T13H5.1, T19D12.6, T23F2.2, T28D6.5, tax-6, tmc-1, tom-1, tpa-1, tps-1, trak-1, trk-1, trp-2, twk-2, twk-7, twk-8, unc-10, unc-103,
unc-104, unc-13, unc-14, unc-16, unc-2, unc-36, unc-41, unc-43, unc-49, unc-53, unc-64, unc-7, unc-73, unc-79, unc-80, unc-82, unc-83, unc-9, unk-1, vhp-1, wdfy-3, wdr-62, xbx-5, ZC190.4, ZC581.9
